# normal protein localization to Mei2 nuclear dot

Organism: Schizosaccharomyces pombe
Source: PomBase single-locus phenotype annotations

A cell phenotype in which the localization of a protein to the Mei2 nuclear dot is normal (i.e. indistinguishable from wild type). The Mei2 nuclear dot is a nuclear body that contains Mei2, other proteins, and meiRNA, and forms during meiotic prophase in a fixed position in the horsetail nucleus.

Genes whose perturbation gives this phenotype (1):
- sme2 (ncRNA): sme2-3' (partial_nucleotide_deletion, Not assayed or wild type, microscopy) PMID:24920274

Identifier: FYPO:0007495
Synonyms: normal protein localisation to Mei2 nuclear dot
Parent terms: is a normal protein localization during meiosis
